Organism: Xenopus tropicalis
Source: Gene Ontology annotations
Aspect: molecular function
Further genes annotated only to more specific terms: 1113
Evidence codes: IBA biological aspect of ancestor; IEA electronic annotation; ISS sequence or structural similarity

Genes annotated directly (7):
- pasd1 (PAS domain containing 1): contributes to, IEA
- pcid2 (PCI domain containing 2): enables, IEA; IBA
- rad51 (RAD51 recombinase): enables, IEA; IBA
- sprtn (SprT-like N-terminal domain): enables, ISS
- wdr48 (WD repeat domain 48): enables, ISS
- xrcc5 (X-ray repair complementing defective repair in Chinese hamster cells 5): contributes to, IBA
- xrcc6 (X-ray repair complementing defective repair in Chinese hamster cells 6): enables, IEA | contributes to, IBA

Genes annotated directly: enables, IEA (52):
arid4a, armh1, atf3, fos, fosb, fosl1, fosl2, LOC100487921, LOC100488231, LOC100488592, LOC100490809, LOC100495147, LOC100498266, LOC101730673, LOC101730707, LOC101731420, LOC101732841, LOC105945805, LOC105945919, LOC108645259, LOC108645355, LOC108645586, LOC116406494, LOC116406954, LOC116407075,
LOC116407615, LOC116407934, LOC116407952, LOC116407978, LOC116408205, LOC116408363, LOC116408366, LOC116409443, LOC116409444, LOC116409445, LOC116410477, LOC116410487, LOC116410520, LOC116410870, LOC116410896, LOC116411055, LOC116411056, LOC116411112, LOC116411521, mcm10, mnd1, smad2, sub1, tardbp, XB5957862,
znf628, znf674

Genes annotated directly: enables, IBA (16):
- camta2 (calmodulin binding transcription activator 2)
- sycp1 (synaptonemal complex protein 1)
- rabggtb (Rab geranylgeranyltransferase subunit beta)
- tdp1 (tyrosyl-DNA phosphodiesterase 1)
- camta1 (calmodulin binding transcription activator 1)
- nucks1 (nuclear casein kinase and cyclin-dependent kinase substrate 1)
- rad51ap1 (RAD51 associated protein 1)
- psmc3ip (PSMC3 interacting protein)
- msh4 (mutS homolog 4)
- kin (Kin17 DNA and RNA binding protein)
- gtf2h4 (general transcription factor IIH subunit 4)
- cgas (cyclic GMP-AMP synthase)
- smc3 (structural maintenance of chromosomes 3)
- msh5 (mutS homolog 5)
- msh3 (mutS homolog 3)
- dmc1 (DNA meiotic recombinase 1)

GO term: double-stranded DNA binding
Binding to double-stranded DNA.
Identifier: GO:0003690
Synonyms: dsDNA binding
Parent terms: is a DNA binding
Child terms with annotated genes: double-stranded telomeric DNA binding (4); left-handed Z-DNA binding (1); double-stranded methylated DNA binding (3); mismatched DNA binding (11); hemi-methylated DNA-binding (2); sequence-specific double-stranded DNA binding (1109)
